Organism: Homo sapiens
Source: Harmonizome dataset HMDB Metabolites of Enzymes
Set type: metabolite
Association: protein-metabolite associations by manual literature curation
Measurement: association by literature curation

Genes (34):
MOGAT1, PNLIP, PNLIPRP1, PNLIPRP2, MOGAT3, APOC3, LIPE, LPL, APOB, DGAT1, LIPF, PNPLA4, PNPLA3, APOA1, LIPG, CD36, SLC27A1, CPT1B, MOGAT2, CPT2, DGAT2, APOA4, APOA5, MGLL, LIPA,
PLB1, APOE, CPT1A, LIPC, CETP, CES1, CEL, P4HB, MTTP

Gene set: TG(22:0/20:4(5Z,8Z,11Z,14Z)/18:1(11Z))
Link: http://www.hmdb.ca/metabolites/HMDB46735
